Kinase: TNK2 (tyrosine kinase non receptor 2)
Organism: Homo sapiens
Source: KEA3, prePPI library
Content: binding partners predicted by PrePPI

Interacting proteins (771):
SRPK2, FLT4, PINK1, BCL2, HSH2D, FGR, VCP, ROCK1, KLK4, RNF215, DYRK1B, PDGFRA, STAC, VEGFB, PRKX, DAPK3, EPHB4, BCAR1, ERN1, BTK, PRKAR2A, CD44, GRK2, FGFR1, DDR1,
CRK, STK24, WWOX, ARHGEF6, CSNK2A3, MAP4K4, DAXX, ERBB3, IGF1R, PLEKHG5, ARHGAP4, TMEM121, PTPRC, RB1, TAOK2, TTK, ARHGEF16, MYO7B, SPRED3, EPHB3, NISCH, RIMBP3, EPHA2, RPS6KB2, FARP2,
ABTB1, PLS3, CMA1, ABI2, MAST4, CBLB, ITGB2, GRAPL, TCIRG1, MYLK4, CRKL, TRIB2, DVL2, HIPK4, DSCAM, HTT, PAK4, MKNK1, MDFI, CAMKK1, SORBS2, IKBKB, MAPK1, TEX14, TNK2,
ARHGEF9, BMPR2, ARAF, APOA1, CLCF1, ABL1, DOK1, AZU1, LASP1, MAP3K8, RASAL3, CCND3, CAMK2D, SBK2, CLTC, STK40, SRPK1, RABL6, DVL3, TRIM28, CILK1, PRKCA, CDKL1, SCYL1, STAC2,
TAF4, STAM, UBALD1, DIAPH1, LIMK1, NRBP2, TNFRSF14, NCF4, RPS6KB1, VTN, CDK8, CDC42BPA, CCNB1, HCK, MYC, PTPRJ, FUT8, NTRK1, PRP4K, PLEKHH3, STK3, GRAP2, AGAP3, AGAP2, JAK1,
IKBKE, WNK4, CSK, NEK3, ZNF579, TTN, SNX9, MEN1, TRIM46, OTOR, WWP2, ITSN2, AR, RTKN, HIPK3, DBNL, GUCY2F, CDKL2, MAP3K7, NEDD4L, STYK1, IFNL1, AURKA, SH3KBP1, HSP90AB1,
DMPK, TRAF2, RASGRF1, RET, CDK14, SIPA1, KRTAP10-3, PAK3, PAK5, LCK, VAV1, NF2, MOS, PDGFB, NRAP, OSM, SIK3, SOS2, CAMKV, AQP1, SRC, ACVR1B, AXL, PRKCI, PRKACG,
MAP2K6, IRS2, PRKG1, MPP4, RYK, PPP2CA, EFS, MAP3K6, MELK, TGFBR2, CAMK2B, RAPGEF1, NPR1, AURKC, LRRK1, CARD14, HPX, MAP4K5, PTPA, SRSF5, TYK2, BCR, AKAP8L, STK38L, SIAH1,
MYLK2, DIPK1B, RGL2, SH2D5, SH3PXD2A, MST1R, UBE2O, CCNE1, MAST2, ENG, NEDD4, PTPN12, MYPOP, NEK6, PLEKHG3, GRAP, MAP3K13, ARHGEF7, PRKCD, CDK3, EPO, PSD, OBSCN, MAPK8, RERE,
ITGB3, RBL2, TIE1, MAPK14, SOCS1, MARK2, GSK3B, NCK1, STK25, CSNK1G1, MAP3K20, ZBTB16, PDK1, SKAP1, NBR1, CDC42, ARHGEF12, CLK2, HDAC2, KCNA5, AKAP1, RASA1, TRIB1, RALGDS, BTRC,
PRKAA1, AKT1, EIF2AK1, SRMS, MIA, BLK, ITSN1, CDK9, YES1, CAMK1D, SH3GL1, CTTN, TERF2, DNMBP, EPHA3, AXIN1, RASGEF1C, CSNK2A2, ARHGEF1, ABL2, SHC3, NCKIPSD, PLEKHG2, KIT, SYMPK,
GTSE1, RGS19, CDKN2D, PNCK, BCL6, SIK1, PRKACB, GPR150, GDF2, STK11, FGFR3, EPHA6, CTSG, ROR2, CNKSR1, NPHP1, ARRB2, ATM, DGKZ, MKNK2, CIC, CUL1, MAPK4, SH2D3A, DLG2,
SH3RF1, CCK, UBASH3B, PRKCQ, PKMYT1, IBTK, MAPKAPK3, SIRT1, BUB1B, LMTK2, PTK6, APBB3, CDK5, GAB4, PRKCH, USP5, MAP3K2, FGFR2, ARHGEF37, THBS4, FES, MAP2K3, MAPKAPK2, TSSK2, AMPH,
ADNP, BRSK2, CDK13, CDK15, CSNK2A1, CDK16, CDK5R1, APC, RAB29, SMURF1, MAP3K12, POMK, NTRK3, CNPPD1, FZR1, OXSR1, ARHGEF15, RPL18A, STK26, LRRK2, PAK6, PPP2R1A, WNK2, SYNGAP1, KSR2,
MAP4K2, ITFG2, EPS8L1, CLDN23, EEA1, CD81, FCHSD2, ARAP3, RBL1, PRKACA, F7, STAC3, ELANE, SPTAN1, INSRR, PSMD1, PLK5, WAS, KIFC2, ARHGEF40, PLK2, ANTXR1, SH2D6, ADRB2, MAP3K3,
SHC1, NGEF, NUB1, SIAH2, INPPL1, BIRC7, SH3D19, HDAC1, PSKH1, NEBL, CSNK1G2, RIN2, HNRNPA2B1, RPS6KA6, ARHGEF4, MAP3K11, TSSK4, ALK, ULK1, YWHAE, VAV2, YWHAH, YWHAQ, CSNK1A1L, PSEN1,
HGS, NOXO1, ACVRL1, CDK2, PRKD2, CSNK1D, PEBP1, HCN2, ARHGEF5, CD28, STK32A, MAPK8IP1, CACNB1, MAP2K2, PLCG1, SCAF1, WHRN, STKLD1, IRS1, CCND2, PACSIN3, ROS1, CD2AP, PAK1, IL22RA2,
KALRN, EPHA10, JSRP1, PDGFRB, TP73, ZNF341, YWHAB, KNDC1, BRAF, SH2D3C, TNRC18, SH3PXD2B, INPP5J, GZMM, SHANK3, NOTCH2NLA, SYNJ1, CLN6, STK32C, MAPK11, SUMO2, BMX, EP300, PRKAG2, STUB1,
STAT3, BIN1, PHETA1, TIGD5, MIA2, UBC, MTOR, BMPR1A, PLK3, KAT8, TSSK1B, CDK4, GRB10, KCNC3, VRK3, EGFR, BAG3, CLK3, F12, ACVR1C, MAPK15, PRKCG, STAT5A, CDK10, CSF1R,
IL12A, KAT5, MNMIP1, CSNK1A1, SH2D1A, ATXN2L, TEC, MAPK13, PRKAR1B, PRSS3, LACRT, SOCS4, TNK1, SRPK3, ZIC5, CDC37, P4HA2, ANKK1, SOCS3, CDK1, AMHR2, TEK, CD4, ARHGEF19, SSPOP,
SNCA, SGSM3, IGF1, LMTK1, PEAK1, DCLK2, SPEG, DOK3, CLK1, SH3BP1, CDKN1A, SH2B2, ERBB2, STAT1, NEK11, EPHA7, NIM1K, GALT, CD74, IL20, TXK, TRIB3, EPHB2, RASSF1, GAK,
VTI1B, KSR1, TRAF6, PAK2, RAPGEF3, MOSPD3, EZR, SYK, ADIPOQ, TTBK1, SHC2, FABP4, FRK, MAP3K9, ITK, GUCY2D, STK4, TPRN, EPS8L2, PSTPIP1, GRK6, IRAK3, DYRK1A, MATK, NFKBIA,
CAMK2A, EPHB1, LATS1, KCNK15, CDK6, SORBS1, MARK4, UHMK1, IRAK1, PRKCZ, PKN3, MINK1, LATS2, PRKCE, MAPK3, DAB2IP, HECW1, PLK1, C11orf42, GRB2, ACVR2B, YWHAG, UBALD2, MCF2, PWWP2B,
PTK2, CDC42BPB, MERTK, NLK, SMAD6, VPS37C, DDR2, CAD, CREBBP, PRKAR2B, ESR1, CSNK1G3, IL11, FGD2, HIPK1, MAPK8IP2, NCF1, KLKB1, CRYAA, LTK, F2, GNB1, MAP3K4, TNIK, ERBB4,
GRK1, NCK2, HCLS1, SH3TC1, CCND1, TPSD1, MUSK, FKBP1A, DOCK1, STK17B, CELF3, EPHA8, FEM1A, MAP3K5, ARSL, MAP2K7, SEZ6, MAGI3, MAPK8IP3, PKN1, FGFR4, FYN, EPHB6, INSR, FGD1,
HDAC4, MAPK7, LOXL4, ARHGEF18, MAST3, ULK2, TRIM47, CCNA2, C2CD4A, ARHGEF2, PTH2, VARS1, PRKD1, MAP3K1, EIF4A3, SPATA13, BCL3, RIPK2, CDK18, ABI1, CCNP, PTK2B, MET, KDM6B, PRKCB,
MYLK3, CAMK2G, MVB12B, CSF2, SFN, LYN, ARHGEF26, MARK3, EPHA1, NTRK2, SF3B2, FLT1, PHKG2, ROR1, CBX4, MAP3K21, DCLK1, TYRO3, SH3RF2, ATG16L1, UBXN1, VAV3, CSPG4, RPS6KA1, CHUK,
CUL3, RPS6KA3, IL12RB1, SETD1A, EPHA5, PACSIN1, ITCH, SH3RF3, CDK5R2, GSK3A, HSP90AA1, CLK4, SASH3, ARTN, NOXA1, TP53, ZAP70, IL31RA, ILK, CSNK1E, ACIN1, WASL, DVL1, BAIAP2, PRKG2,
ARHGEF17, CLTA, JAK3, HDAC6, PRKAA2, AKT2, TRIM50, CTRL, ESPN, DAPK2, SORBS3, KDM3A, TLK2, INPP5D, AGAP1, ULK3, TAF1, C2CD4B, SQSTM1, SUMO1, RPS6KL1, AURKAIP1, YWHAZ, MAST1, RAF1,
BAIAP2L1, PSEN2, MAP4K1, BMP7, OTOF, CD8A, RIPK1, ABI3, BAIAP2L2, BARD1, ACVR2A, RPS6KA4, EPHA4, SMAD3, LMTK3, MAP3K10, LIMK2, NOTCH1, PHKG1, CDC42BPG, PDPK1, PIN1, PSKH2, TRIO, MAP2K1,
BRCA1, CDKN2A, CD6, CAMKK2, MCF2L, CAMK1, TSSK6, IL6ST, ZNF628, MAPK12, FER, ANKRD24, ERN2, TGFBR1, GRK5, ARHGEF38, LSM14B, SBK1, RIPK3, PSMD4, JAK2
